diencephalon
Homo sapiens, Harmonizome dataset TISSUES Curated Tissue Protein Expression Evidence Scores

The posterior subdivision of the forebrain. (BRENDA Tissue and Enzyme Source Ontology, BTO_0000342)

Set type: tissue
Association: protein-tissue associations by integrating evidence from manual literature curation
Measurement: association by literature curation

Genes (443):
ABCB1, ACER3, ACOT13, ACOX1, ACP2, ACSS1, ACTR10, ACTR1A, ADI1, AHCYL1, ALOXE3, AMPD2, AMT, APLN, ARIH2, ARK2C, ARL3, ARNT, ARPP21, ARV1, ASMT, ASTE1, ATL1, ATP11C, ATP13A2,
ATP1A3, ATP1B2, ATP2C1, ATP6AP2, ATP6V1A, ATP6V1H, ATXN10, BCL7A, BCL7B, BDH2, BEX1, BICD1, BST1, BTN3A1, C1GALT1C1, CAB39, CABLES1, CACFD1, CACNG5, CAMK2B, CAPN12, CCKAR, CCNDBP1, CCSAP, CD84,
CD99L2, CDK16, CENPM, CERS1, CES4A, CGREF1, CHMP2B, CHORDC1, CHRNA2, CHTOP, CLDN2, CLPTM1, CMPK1, COMMD5, CORO1B, COX11, CPOX, CREB3L3, CRYL1, CRYZ, CSDE1, CSGALNACT1, CSRP1, CUX1, CX3CR1,
DAZAP2, DBNDD2, DDTL, DDX3Y, DEPP1, DGKG, DLGAP1, DMTF1, DNAJC19, DNAJC6, DOCK7, DPCD, DPH6, DPP10, DST, DUSP22, DYNC1I2, ECE2, ECHDC1, EFTUD2, EIF1AX, EIF2AK1, EIF3M, ELAC2, ELAPOR2,
ELAVL4, ELOVL4, EMC4, EMC7, EML2, ENOPH1, EPM2A, EPS15L1, ERGIC1, ERI2, ERMN, ESD, ESM1, ETF1, EXOC5, FAAP20, FAM107B, FAM161A, FBXL15, FEM1B, FGF12, FHL1, FMO1, FUCA2, FYTTD1,
GAB3, GABARAP, GABRR1, GALC, GARNL3, GAS7, GEMIN8, GFAP, GIMAP1, GLMP, GNAZ, GNPDA1, GPC6, GPR61, GRAMD2B, GRB7, GSTO2, H2BC9, HACE1, HADHB, HAGH, HCN4, HEPN1, HEXA, HLCS,
HMGCR, HP1BP3, HRH3, HSPB8, HTR2A, HYI, HYLS1, IFI16, IFT80, IGFBP7, IL1RAPL2, IL20RB, IL32, INO80C, INSIG2, IRAG1, IRX6, ISCA1, ITGA6, JAM3, KCNC2, KCNF1, KCNQ3, KCP, KIAA0319,
KISS1R, KIZ, KLF12, KLF8, KLHL13, KLHL2, LACTB2, LAMP5, LAYN, LDLR, LGALS1, LGALS3, LIMA1, LMTK1, LPAR1, LPAR4, LPIN1, LRP3, LRRN4, LRRTM3, LRTM1, LSM2, LSM4, LSS, MAP10,
MAP2K4, MAP3K14, MAP7, MAP7D2, MARCHF3, MATR3, MAX, MCF2, MCL1, MDGA2, MFSD12, MICAL1, MICU1, MINPP1, MITF, MOBP, MPC2, MRPL36, MRPL57, MSRA, MTMR11, MYCL, MYNN, NADK, NAPB,
NCBP3, NDRG4, NDUFA8, NDUFAF2, NDUFB6, NDUFB7, NEUROD4, NKD1, NMB, NOL4, NPIPB3, NPL, NSF, NSG2, NT5C3A, NXPH3, OGDHL, OPALIN, OSBP2, OTOF, P2RY12, PAK6, PAM, PARK7, PCDHB6,
PCID2, PCYT1B, PDC, PDE4B, PDE5A, PDHA1, PDIA6, PDLIM2, PEBP1, PEMT, PGM1, PHC2, PHLDA3, PIGG, PIGT, PITHD1, PLEKHA7, PLSCR3, PLSCR4, PMCH, PNCK, PNPLA7, POC5, POGLUT1, PPARD,
PPFIA2, PPP2R1B, PPP2R2B, PPP2R2C, PRDX2, PRKACA, PRKACB, PRKCH, PRUNE2, PSMB5, PSMD6, PTP4A1, PTPRA, PTPRN, RAB37, RAB5B, RAB6A, RABAC1, RAD51D, RAPGEF3, RAPGEF4, RASL12, RBBP5, RBM11, RCN3,
REPS2, RFX8, RFXAP, RGN, RGS4, RGS7BP, RGS8, RILP, RIMS1, RIPK3, RNASEH2A, RND2, RO60, RPL17, RPL19, RPP21, RPP38-DT, RRP12, RSU1, RTCB, RTN4IP1, SAA1, SAA2, SACM1L, SAFB2,
SAP18, SART3, SCAMP5, SCARB2, SCG3, SCRN1, SCYL1, SDC4, SDR39U1, SECISBP2, SERPINE2, SGPP1, SGPP2, SHANK1, SIAE, SIRAL2, SIRPA, SKP2, SLC11A2, SLC17A6, SLC18A3, SLC23A2, SLC25A37, SLC25A46, SLC27A4,
SLC35D1, SLC38A1, SLC45A3, SLC4A11, SLC5A7, SLC6A13, SLCO1C1, SLCO2B1, SMAP2, SMIM29, SNCA, SNRNP35, SNRPD3, SNX10, SOCS5, SORBS2, SOS1, SPIRE1, SPOCK3, SPSB3, SRRT, SRSF10, SRSF8, STAP1, STKLD1,
STOM, STRIP1, STXBP3, SULT4A1, SYNPO, SYT15, TAFA5, TAGLN3, TBCE, TBXAS1, TCAF2, TDRKH, TGFA, TGFB2, TIMM17B, TLE4, TMED4, TMEM11, TMEM126B, TMEM165, TMEM17, TMEM232, TMEM233, TMEM53, TMPRSS9,
TMSB4Y, TMT1B, TNFSF10, TOP3A, TPK1, TPST1, TRIM34, TRIM36, TRIM6, TRIM6-TRIM34, TSN, TUBGCP3, TXNRD1, UBE2E1, UBE2L3, UBE2Q2, UCMA, UIMC1, UQCR11, USP46, USP8, VARS2, VTI1B, WAC, WSB1,
WWC1, YAF2, YAP1, YWHAE, ZC3H15, ZEB1, ZFAND6, ZFC3H1, ZFP1, ZFYVE27, ZNF10, ZNF189, ZNF286A, ZNF493, ZNF691, ZNF75D, ZSCAN20, ZZEF1
